Organism: Xenopus laevis
Source: Gene Ontology annotations
Aspect: cellular component
Evidence codes: IEA electronic annotation

Genes annotated directly: part of, IEA (5):
nop56.L, nop58.L, nop58.S, snu13.L, snu13.S

GO term: box C/D methylation guide snoRNP complex
A ribonucleoprotein complex containing a box C/D type RNA that is capable of ribose-2'-O-methylation of target RNAs. Box C/D type RNAs are widespread in eukaryotes and in Archaea, suggesting that an RNA-based guide mechanism for directing specific RNA 2'-O-ribose methylations was present in the common ancestor of Archaea and Eukarya.
Identifier: GO:0031428
Synonyms: box C/D snoRNP ribose 2'-O methylase complex
Parent terms: is a box C/D RNP complex
